renal protein absorption
Danio rerio, Gene Ontology annotations

A renal system process in which proteins are taken up from the collecting ducts, glomerulus and proximal and distal loops of the nephron. In non-mammalian species, absorption may occur in related structures (e.g. protein absorption is observed in nephrocytes in Drosophila, see PMID:23264686).

Identifier: GO:0097017
Parent terms: is a renal absorption
Aspect: biological process
Evidence codes: IBA biological aspect of ancestor

Genes annotated directly (1):
- amn (amnion associated transmembrane protein): involved in, IBA
